# nephrotic syndrome type 2

Organism: Xenopus tropicalis
Source: Alliance of Genome Resources disease annotations
Evidence codes: IEA electronic annotation

A familial nephrotic syndrome characterized by steroid resistance and childhood onset of proteinuria, hypoalbuminemia, hyperlipidemia, and edema that has material basis in homozygous or compound heterozygous mutation in the NPHS2 gene encoding podocin on chromosome 1q25-q31.

Associated genes (6):
- pla2g7 (phospholipase A2 group VII): implicated via orthology, IEA based on PLA2G7 (Hsa)
- nr3c1 (nuclear receptor subfamily 3 group C member 1): marker via orthology, IEA based on NR3C1 (Hsa)
- trpc6 (transient receptor potential cation channel, subfamily C, member 6): implicated via orthology, IEA based on TRPC6 (Hsa)
- nphs2 (NPHS2 podocin): implicated via orthology, IEA based on NPHS2 (Hsa)
- anxa5 (annexin A5): marker via orthology, IEA based on ANXA5 (Hsa)
- plce1 (phospholipase C epsilon 1): implicated via orthology, IEA based on PLCE1 (Hsa)

Identifier: DOID:0080379
Synonyms: NPHS2; NPHS2-related condition; SRN1; steroid-resistant nephrotic syndrome; steroid-resistant nephrotic syndrome, autosomal recessive; steroid-resistant nephrotic syndrome, familial idiopathic
Parent terms: is a autosomal recessive disease; is a focal segmental glomerulosclerosis; is a familial nephrotic syndrome
